Organism: Homo sapiens
Source: Harmonizome dataset TISSUES Text-mining Tissue Protein Expression Evidence Scores
Set type: tissue
Association: protein-tissue associations from automated text-mining of biomedical literature
Measurement: association by text-mining

Genes (110):
- ACVR1 (activin A receptor type 1)
- AMIGO2 (adhesion molecule with Ig like domain 2)
- TOE1 (target of EGR1, exonuclease)
- EP300 (EP300 lysine acetyltransferase)
- FGFR2 (fibroblast growth factor receptor 2)
- MAU2 (MAU2 sister chromatid cohesion factor)
- SLC29A3 (solute carrier family 29 member 3)
- CREBBP (CREB binding lysine acetyltransferase)
- NAA11 (N-alpha-acetyltransferase 11, NatA catalytic subunit)
- LMBR1 (limb development membrane protein 1)
- ANKLE2 (ankyrin repeat and LEM domain containing 2)
- TRIM47 (tripartite motif containing 47)
- KLHL27 (kelch like family member 27)
- ZNF469 (zinc finger protein 469)
- PCDH18 (protocadherin 18)
- KAT6B (lysine acetyltransferase 6B)
- PRDM5 (PR/SET domain 5)
- NOG (noggin)
- KIF7 (kinesin family member 7)
- BMP4 (bone morphogenetic protein 4)
- HOXA13 (homeobox A13)
- CKAP2 (cytoskeleton associated protein 2)
- MYH7 (myosin heavy chain 7)
- DNAJC15 (DnaJ heat shock protein family (Hsp40) member C15)
- FGFR3 (fibroblast growth factor receptor 3)
- HOXD13 (homeobox D13)
- ARID1B (AT-rich interaction domain 1B)
- MPIG6B (megakaryocyte and platelet inhibitory receptor G6b)
- GLYAT (glycine-N-acyltransferase)
- SUGP1 (SURP and G-patch domain containing 1)
- TSKU (tsukushi, small leucine rich proteoglycan)
- KRT84 (keratin 84)
- TGFBR1 (transforming growth factor beta receptor 1)
- ZBTB7A (zinc finger and BTB domain containing 7A)
- TEAD2 (TEA domain transcription factor 2)
- COL11A2 (collagen type XI alpha 2 chain)
- ACVR1C (activin A receptor type 1C)
- FGFR1 (fibroblast growth factor receptor 1)
- BEAN1 (brain expressed associated with NEDD4 1)
- SMS (spermine synthase)
- CARD16 (caspase recruitment domain family member 16)
- GLI3 (GLI family zinc finger 3)
- COL11A2P1 (collagen type XI alpha 2 pseudogene 1)
- FKBP1A (FKBP prolyl isomerase 1A)
- TWIST1 (twist family bHLH transcription factor 1)
- CAMP (cathelicidin antimicrobial peptide)
- HINT1 (histidine triad nucleotide binding protein 1)
- INS (insulin)
- HOXD10 (homeobox D10)
- DLX6 (distal-less homeobox 6)
- MT1A (metallothionein 1A)
- SHB (SH2 domain containing adaptor protein B)
- LSR (lipolysis stimulated lipoprotein receptor)
- CHST14 (carbohydrate sulfotransferase 14)
- DYNLL1 (dynein light chain LC8-type 1)
- CBLIF (cobalamin binding intrinsic factor)
- FHL1 (four and a half LIM domains 1)
- HNRNPU (heterogeneous nuclear ribonucleoprotein U)
- FLNA (filamin A)
- GNAS (GNAS complex locus)
- GDF5 (growth differentiation factor 5)
- FAM120A (family with sequence similarity 120 member A)
- IGLV2-8 (immunoglobulin lambda variable 2-8)
- PRRC2A (proline rich coiled-coil 2A)
- BOC (BOC cell adhesion associated, oncogene regulated)
- MAVS (mitochondrial antiviral signaling protein)
- AKR1B1 (aldo-keto reductase family 1 member B)
- WRN (WRN RecQ like helicase)
- PCSK2 (proprotein convertase subtilisin/kexin type 2)
- ANKLE1 (ankyrin repeat and LEM domain containing 1)
- SEM1 (SEM1 26S proteasome subunit)
- DMRTA1 (DMRT like family A1)
- CLEC3B (C-type lectin domain family 3 member B)
- OR4F29 (olfactory receptor family 4 subfamily F member 29)
- MTM1 (myotubularin 1)
- VAPA (VAMP associated protein A)
- MLX (MAX dimerization protein MLX)
- VSX2 (visual system homeobox 2)
- PCSK6 (proprotein convertase subtilisin/kexin type 6)
- CFL1 (cofilin 1)
- PAFAH1B1 (platelet activating factor acetylhydrolase 1b regulatory subunit 1)
- EGR2 (early growth response 2)
- HBA2 (hemoglobin subunit alpha 2)
- EFNB1 (ephrin B1)
- TGFBR2 (transforming growth factor beta receptor 2)
- PRODH (proline dehydrogenase 1)
- FXYD1 (FXYD domain containing ion transport regulator 1)
- SMAD5 (SMAD family member 5)
- FBN2 (fibrillin 2)
- NOTCH1 (notch receptor 1)
- HEY1 (hes related family bHLH transcription factor with YRPW motif 1)
- CHRD (chordin)
- FSCN3 (fascin actin-bundling protein 3)
- PKD1P6 (polycystin 1, transient receptor potential channel interacting pseudogene 6)
- HADHA (hydroxyacyl-CoA dehydrogenase trifunctional multienzyme complex subunit alpha)
- ADAMTS2 (ADAM metallopeptidase with thrombospondin type 1 motif 2)
- MEFV (MEFV innate immunity regulator, pyrin)
- FSCN2 (fascin actin-bundling protein 2, retinal)
- DLX5 (distal-less homeobox 5)
- TNFRSF1B (TNF receptor superfamily member 1B)
- PTER (phosphotriesterase related)
- CCL8 (C-C motif chemokine ligand 8)
- LAX1 (lymphocyte transmembrane adaptor 1)
- HBA1 (hemoglobin subunit alpha 1)
- ABCB4 (ATP binding cassette subfamily B member 4)
- EWSR1 (EWS RNA binding protein 1)
- GRN (granulin precursor)
- SERPINB6 (serpin family B member 6)
- MICA (MHC class I polypeptide-related sequence A)
- MSX1 (msh homeobox 1)

Set: hallux
The first digit of the foot. (BRENDA Tissue and Enzyme Source Ontology, BTO_0002349)
